# nucleotide metabolic process

Organism: Homo sapiens
Source: Harmonizome dataset GO Biological Process Annotations 2025
Set type: biological process
Association: gene-biological process associations from curated gene annotations
Measurement: association by literature curation

The chemical reactions and pathways involving a nucleotide, a nucleoside that is esterified with (ortho)phosphate or an oligophosphate at any hydroxyl group on the glycose moiety; may be mono-, di- or triphosphate; this definition includes cyclic nucleotides (nucleoside cyclic phosphates). (Gene Ontology, GO_0009117)

Genes (14):
- CTPS2 (CTP synthase 2)
- DCK (deoxycytidine kinase)
- DCTD (dCMP deaminase)
- ENPP3 (ectonucleotide pyrophosphatase/phosphodiesterase 3)
- FHIT (fragile histidine triad diadenosine triphosphatase)
- GUK1 (guanylate kinase 1)
- NMNAT1 (nicotinamide nucleotide adenylyltransferase 1)
- NMNAT2 (nicotinamide nucleotide adenylyltransferase 2)
- NMNAT3 (nicotinamide nucleotide adenylyltransferase 3)
- NUDT5 (nudix hydrolase 5)
- PARK7 (Parkinsonism associated deglycase)
- PCDHB16 (protocadherin beta 16)
- PPY (pancreatic polypeptide)
- REXO2 (RNA exonuclease 2)

Link: http://amigo.geneontology.org/amigo/term/GO:0009117
